Compounds and their targets, Probes & Drugs
Organism: Homo sapiens

WAY-334141: POLB (biochemical pActivity 5.4)
CL-394739: POLB (biochemical pActivity 5.4)
PD229717: POLB (biochemical pActivity 5.4)
PD233951: POLB (biochemical pActivity 5.4); MAPT (biochemical pActivity 4.95)
PD228816: POLB (biochemical pActivity 5.4); TDP1 (biochemical pActivity 4.65)
PD230438: POLB (biochemical pActivity 5.4); TGR (biochemical pActivity 4.25)
PD181290: POLB (biochemical pActivity 5.42)
HARBINATIC ACID: POLB (biochemical pActivity 5.44)
WAY-639881: POLB (biochemical pActivity 5.45)
PD228650: POLB (biochemical pActivity 5.5)
PD232193: POLB (biochemical pActivity 5.5); EIF4H (biochemical pActivity 4.37)
PD232055: POLB (biochemical pActivity 5.5); TP53 (biochemical pActivity 4.65); MAPT (biochemical pActivity 4.6)
PD181527: POLB (biochemical pActivity 5.54)
PD230793: POLB (biochemical pActivity 5.55)
PD231092: POLB (biochemical pActivity 5.7); TP53 (biochemical pActivity 5.55); MAPT (biochemical pActivity 5.85)
WAY-218953: POLB (biochemical pActivity 5.85); IMPA1 (biochemical pActivity 4.45)
Alpha,beta-methylene-dGTP: POLB (biochemical pActivity 6.0)
PD229694: POLB (biochemical pActivity 6.0); SMN1 (biochemical pActivity 7.7)
Alpha,beta-methylene-dCTP: POLB (biochemical pActivity 6.05)
PD228449: POLB (biochemical pActivity 6.05)
PD229446: POLB (biochemical pActivity 6.05)
PD233603: POLB (biochemical pActivity 6.05)
PD233365: POLB (biochemical pActivity 6.05); FTL (biochemical pActivity 5.05)
PD227489: POLB (biochemical pActivity 6.05); TSHR (biochemical pActivity 5.5); FTL (biochemical pActivity 4.35)
PD229203: POLB (biochemical pActivity 6.1)
PD229698: POLB (biochemical pActivity 6.1)
PD230082: POLB (biochemical pActivity 6.1)
PD226687: POLB (biochemical pActivity 6.15)
PD232831: POLB (biochemical pActivity 6.15)
PD233739: POLB (biochemical pActivity 6.15)
PD233636: POLB (biochemical pActivity 6.15); MAPT (biochemical pActivity 4.55)
WAY-636231: POLB (biochemical pActivity 6.2)
PD225966: POLB (biochemical pActivity 6.2)
PD232137: POLB (biochemical pActivity 6.2); AMPC (biochemical pActivity 5.55); TP53 (biochemical pActivity 6.7)
PD232181: POLB (biochemical pActivity 6.2); RXFP1 (biochemical pActivity 5.1)
Alpha,beta-methylene-dTTP: POLB (biochemical pActivity 6.22)
PD232223: POLB (biochemical pActivity 6.25)
PD226445: POLB (biochemical pActivity 6.25); RXFP1 (biochemical pActivity 4.4)
PD226899: POLB (biochemical pActivity 6.3); IMPA1 (biochemical pActivity 4.45)
PD227198: POLB (biochemical pActivity 6.3); RXFP1 (biochemical pActivity 4.5)
